Organism: Homo sapiens
Source: Harmonizome dataset GeneRIF Biological Term Annotations
Set type: biological term
Association: gene-biological term associations from literature-supported statements describing functions of genes
Measurement: association by literature curation

Genes (20):
TP53, E2F1, CRH, CCND1, CDKN2B, HNRNPD, RGS19, CCNE1, USP11, CDKN2A, DNMT1, TIMP3, MEOX2, MOV10, FGF7, BRAF, CDKN2B-AS1, CREG1, USP7, CDKN1A

Gene set: ink4a
